Organism: Homo sapiens
Source: HGNC gene groups

Members (4):
- BPGM
- PGAM1 (phosphoglycerate mutase 1)
- PGAM2 (phosphoglycerate mutase 2)
- PGAM4 (phosphoglycerate mutase family member 4)

Gene group: Bisphosphoglycerate phosphatases
In enzymology, a bisphosphoglycerate phosphatase ( EC 3.1.3.13 ) is an enzyme that catalyzes the chemical reaction  2,3-bisphospho-D-glycerate + H 2 O 3-phospho-D-glycerate + phosphate  Thus, the two substrates of this enzyme are 2,3-bisphospho-D-glycerate and H 2 O, whereas its two products are 3-phospho-D-glycerate and phosphate.
Identifier: HGNC group 1082
Parent terms: subgroup of Sugar phosphatases
